Leydig cell hypoplasia
Homo sapiens, DISEASES (Jensen lab), knowledge channel; confidence from 1 to 5

A pseudohermaphroditism that has material basis in homozygous or compound heterozygous mutation in the LHCGR gene on chromosome 2p16.3.

Identifier: DOID:0112259
Synonyms: 46,XY Disorder of Sex Development Due To LH Defects; 46,XY disorder of sex development due to LH resistance or LHB deficiency; 46,XY disorder of sex development due to luteinizing hormone resistance or luteinizing hormone beta subunit deficiency; 46,XY DSD due to LH resistance or LHB deficiency; 46,XY DSD due to luteinizing hormone resistance or luteinizing hormone beta subunit deficiency; Leydig Cell Agenesis
Parent terms: is a autosomal recessive disease; is a pseudohermaphroditism; is a 46, XY Disorders of Sex Development

Genes annotated directly (1):
- LHCGR (luteinizing hormone/choriogonadotropin receptor): confidence 5, MedlinePlus
